# T cell activation

Organism: Mus musculus
Source: Gene Ontology annotations
Aspect: biological process
Further genes annotated only to more specific terms: 307
Evidence codes: IBA biological aspect of ancestor; IDA direct assay; IEA electronic annotation; IGI genetic interaction; IMP mutant phenotype; ISO sequence orthology; ISS sequence or structural similarity; NAS non-traceable author statement; TAS traceable author statement

The change in morphology and behavior of a mature or immature T cell resulting from exposure to a mitogen, cytokine, chemokine, cellular ligand, or an antigen for which it is specific.

Genes annotated directly (37):
- Ada (adenosine deaminase): involved in, IBA; IEA; ISO
- Azi2 (5-azacytidine induced gene 2): acts upstream of or within, IDA PMID:23610142; IMP PMID:23610142
- Card11 (caspase recruitment domain family, member 11): acts upstream of or within, IMP PMID:12818158
- Cblb (Cbl proto-oncogene b): acts upstream of or within, IMP PMID:11070165
- Cd28 (CD28 antigen): acts upstream of or within, ISO | involved in, IBA; IEA; ISO
- Cd3d (CD3 antigen, delta polypeptide): involved in, NAS PMID:12215456
- Cd48 (CD48 antigen): acts upstream of or within, IDA PMID:1383383
- Cd70 (CD70 antigen): acts upstream of or within, ISO | involved in, IBA; IEA; ISO
- Cd80 (CD80 antigen): acts upstream of or within, ISO | involved in, ISO
- Cd86 (CD86 antigen): acts upstream of or within, ISO | involved in, ISO
- Cd8a (CD8 subunit alpha): involved in, ISS; IEA; ISO
- Chrna7 (cholinergic receptor, nicotinic, alpha polypeptide 7): acts upstream of or within, IMP PMID:16253349
- Dlg1 (discs large MAGUK scaffold protein 1): acts upstream of or within, IMP PMID:15699074; IMP PMID:17187070
- Dock2 (dedicator of cyto-kinesis 2): acts upstream of or within, IMP PMID:12871644
- Foxp3 (forkhead box P3): acts upstream of or within, IMP PMID:10072494 | involved in, ISS; IEA; ISO
- Gja1 (gap junction protein, alpha 1): involved in, IDA PMID:21844382
- Hsh2d (hematopoietic SH2 domain containing): acts upstream of or within, IDA PMID:12960172 | involved in, IBA
- Hspd1 (heat shock protein 1 (chaperonin)): acts upstream of or within, IDA PMID:15371451; IDA PMID:17164250; IGI with Ifnar1 PMID:17164250; IDA PMID:18256040; 1 more | involved in, IBA
- Icosl (icos ligand): involved in, NAS PMID:11343122
- Ifnar1 (interferon (alpha and beta) receptor 1): acts upstream of or within, IGI with Hspd1 PMID:17164250
- Il6 (interleukin 6): acts upstream of or within, IGI with Tgfb1 PMID:18792410
- Itgal (integrin alpha L): involved in, IEA
- Itgav (integrin alpha V): involved in, TAS PMID:12099514
- Itk (IL2 inducible T cell kinase): involved in, IEA
- Itpripl1 (inositol 1,4,5-triphosphate receptor interacting protein-like 1): acts upstream of or within, IMP PMID:38614099
- Nedd4 (neural precursor cell expressed, developmentally down-regulated 4): acts upstream of or within, IMP PMID:18931680
- Nlrc3 (NLR family, CARD domain containing 3): involved in, ISS PMID:15705585
- Noc4l (NOC4 like): involved in, IMP PMID:28012024
- Rasgrp1 (RAS guanyl releasing protein 1): involved in, IBA; IEA; ISO
- Satb1 (special AT-rich sequence binding protein 1): acts upstream of or within, IMP PMID:10716941
- Sla2 (Src-like-adaptor 2): acts upstream of, ISO | acts upstream of or within, IDA PMID:11891219; IDA PMID:12024036 | involved in, IEA
- Smad3 (SMAD family member 3): involved in, IMP PMID:10064594
- Tgfb1 (transforming growth factor, beta 1): acts upstream of or within, IMP PMID:17481928; IDA PMID:18997793
- Traf3ip2 (TRAF3 interacting protein 2): involved in, IMP (part of inflammatory response) PMID:20303295
- Treml2 (triggering receptor expressed on myeloid cells-like 2): involved in, IBA; IEA; ISO
- Vav1 (vav guanine nucleotide exchange factor 1): acts upstream of or within, IMP PMID:11070165
- Was (Wiskott-Aldrich syndrome): acts upstream of or within, IMP PMID:11070165

Genes annotated directly: acts upstream of or within, ISO | involved in, IEA; ISO (6):
- Ptpn6 (protein tyrosine phosphatase, non-receptor type 6)
- Dcaf12 (DDB1 and CUL4 associated factor 12)
- Cul4a (cullin 4A)
- Cd27 (CD27 antigen)
- Grb2 (growth factor receptor bound protein 2)
- Traf2 (TNF receptor-associated factor 2)

Genes annotated directly: involved in, IEA; ISO (10):
Cd276, Cd38, Dpp4, Lat, Lck, Nck1, Pecam1, Rbx1, Sos1, Zap70

Genes annotated directly: involved in, ISO (5):
Cd44 Ddost Il4 Pdcd5 Rab29

Genes annotated directly: involved in, IBA (11):
- Cd4 (CD4 antigen)
- Cd84 (CD84 antigen)
- Ceacam15 (CEA cell adhesion molecule 15)
- Ceacam23 (CEA cell adhesion moleculen23)
- Ceacam3 (CEA cell adhesion molecule 3)
- Ceacam5 (CEA cell adhesion molecule 5)
- Ly9 (lymphocyte antigen 9)
- Sh2d2a (SH2 domain containing 2A)
- Slamf6 (SLAM family member 6)
- Slamf7 (SLAM family member 7)
- Slamf9 (SLAM family member 9)

Complexes and other annotated entities (1):
- CD8alpha-alpha complex: involved in, ISS

Identifier: GO:0042110
Synonyms: T lymphocyte activation; T-cell activation; T-lymphocyte activation
Parent terms: is a lymphocyte activation
Child terms with annotated genes: establishment of T cell polarity (10); T cell activation involved in immune response (92); T cell differentiation (216); memory T cell activation (2); T cell proliferation (56); gamma-delta T cell activation (11); alpha-beta T cell activation (127)
